Organism: Homo sapiens
Source: Harmonizome dataset TISSUES Experimental Tissue Protein Expression Evidence Scores
Set type: tissue
Association: protein-tissue associations by integrating evidence from experimental studies
Measurement: association by data aggregation

Genes (85):
- RPL30 (ribosomal protein L30)
- ARHGDIB (Rho GDP dissociation inhibitor beta)
- RPL36A (ribosomal protein L36a)
- EEF2 (eukaryotic translation elongation factor 2)
- RPS13 (ribosomal protein S13)
- RPS11 (ribosomal protein S11)
- RPS16 (ribosomal protein S16)
- RPS15 (ribosomal protein S15)
- RPS19 (ribosomal protein S19)
- TMA7 (translation machinery associated 7 homolog)
- LDHA (lactate dehydrogenase A)
- RPL41 (ribosomal protein L41)
- RPL27A (ribosomal protein L27a)
- RPLP2 (ribosomal protein lateral stalk subunit P2)
- RPLP1 (ribosomal protein lateral stalk subunit P1)
- RPLP0 (ribosomal protein lateral stalk subunit P0)
- NUP210L (nucleoporin 210 like)
- PCLAF (PCNA clamp associated factor)
- RPS15A (ribosomal protein S15a)
- NPM1 (nucleophosmin 1)
- RPS18 (ribosomal protein S18)
- TMSB4XP8 (TMSB4X pseudogene 8)
- RPS5 (ribosomal protein S5)
- RPS9 (ribosomal protein S9)
- RPS8 (ribosomal protein S8)
- RPL28 (ribosomal protein L28)
- RPL24 (ribosomal protein L24)
- RPL27 (ribosomal protein L27)
- RPL23 (ribosomal protein L23)
- TPT1 (tumor protein, translationally-controlled 1)
- RPS6 (ribosomal protein S6)
- RPS7 (ribosomal protein S7)
- SLC25A5 (solute carrier family 25 member 5)
- RPL14 (ribosomal protein L14)
- RPL11 (ribosomal protein L11)
- RPL19 (ribosomal protein L19)
- PLEKHA7 (pleckstrin homology domain containing A7)
- FAU (FAU ubiquitin like and ribosomal protein S30 fusion)
- HNRNPA2B1 (heterogeneous nuclear ribonucleoprotein A2/B1)
- CCND3 (cyclin D3)
- RPS27A (ribosomal protein S27a)
- RPL10A (ribosomal protein L10a)
- RPL32 (ribosomal protein L32)
- CALM2 (calmodulin 2)
- RPS23 (ribosomal protein S23)
- RPS21 (ribosomal protein S21)
- RPS28 (ribosomal protein S28)
- RPS29 (ribosomal protein S29)
- TMSB4X (thymosin beta 4 X-linked)
- RPL8 (ribosomal protein L8)
- RPL9 (ribosomal protein L9)
- RPL6 (ribosomal protein L6)
- RPS25 (ribosomal protein S25)
- RPS24 (ribosomal protein S24)
- ANP32B (acidic nuclear phosphoprotein 32 family member B)
- RPL17P9 (ribosomal protein L17 pseudogene 9)
- RPL18A (ribosomal protein L18a)
- SNRPD2 (small nuclear ribonucleoprotein D2 polypeptide)
- TRBC1 (T cell receptor beta constant 1)
- TRBC2 (T cell receptor beta constant 2)
- YBX1 (Y-box binding protein 1)
- UBA52 (ubiquitin A-52 residue ribosomal protein fusion product 1)
- RPL37A (ribosomal protein L37a)
- RPL4 (ribosomal protein L4)
- RPL5 (ribosomal protein L5)
- CHCHD2P9 (coiled-coil-helix-coiled-coil-helix domain containing 2 pseudogene 9)
- EEF1B2 (eukaryotic translation elongation factor 1 beta 2)
- RBFOX2 (RNA binding fox-1 homolog 2)
- RPL37 (ribosomal protein L37)
- EIF1 (eukaryotic translation initiation factor 1)
- RPS3A (ribosomal protein S3A)
- KIF23 (kinesin family member 23)
- RPL39 (ribosomal protein L39)
- EIF3L (eukaryotic translation initiation factor 3 subunit L)
- LONP1 (lon peptidase 1, mitochondrial)
- NONO (non-POU domain containing octamer binding)
- NOP53 (NOP53 ribosome biogenesis factor)
- RACK1 (receptor for activated C kinase 1)
- B2M (beta-2-microglobulin)
- H3-5 (H3.5 histone)
- H2AZ1 (H2A.Z variant histone 1)
- TMSB10 (thymosin beta 10)
- UBB (ubiquitin B)
- UBC (ubiquitin C)
- RPL34 (ribosomal protein L34)

Gene set: acute lymphoblastic leukemia cell line
Lymphocytic leukemia cell line that is marked by an abnormal increase in the number of lymphoblasts, that is characterized by rapid onset and progression of symptoms which include fever, anemia, pallor, fatigue, appetite loss, bleeding, thrombocytopenia, granulocytopenia, bone and joint pain, and enlargement of the lymph nodes, liver, and spleen, and that occurs chiefly during childhood. (BRENDA Tissue and Enzyme Source Ontology, BTO_0002144)
